# mitotic cell cycle phase transition

Organism: Canis lupus familiaris
Source: Gene Ontology annotations
Aspect: biological process
Evidence codes: IBA biological aspect of ancestor; IEA electronic annotation

The cell cycle process by which a cell commits to entering the next mitotic cell cycle phase.

Genes annotated directly (2):
- CKS2 (CDC28 protein kinase regulatory subunit 2): involved in, IBA
- CKS1B (CDC28 protein kinase regulatory subunit 1B): involved in, IBA

Genes annotated directly: involved in, IEA (7):
- A0A8I3MVX6
- A0A8I3NMS6
- A0A8I3PB01
- CCNA2 (cyclin A2)
- CCNB1 (cyclin B1)
- CCNB2 (cyclin B2)
- LOC487020 (G2/mitotic-specific cyclin-B1-like)

Further genes annotated to more specific terms (68):
- CDK2 (cyclin dependent kinase 2)
- FBXL15 (F-box and leucine rich repeat protein 15)
- LATS1 (large tumor suppressor kinase 1)
- CCNG2 (cyclin G2)
- GPR132 (G protein-coupled receptor 132)
- FOXM1 (forkhead box M1)
- USP26 (ubiquitin specific peptidase 26)
- A0A8I3NZG6
- PPP6C (protein phosphatase 6 catalytic subunit)
- CDC25B (cell division cycle 25B)
- KDM8 (lysine demethylase 8)
- UBE2S (ubiquitin conjugating enzyme E2 S)
- PLK2 (polo like kinase 2)
- A0A8I3N1C2
- CDK6 (cyclin dependent kinase 6)
- EIF4EBP1 (eukaryotic translation initiation factor 4E binding protein 1)
- LOC119867150 (cyclin-J-like protein)
- MASTL (microtubule associated serine/threonine kinase like)
- NES (nestin)
- CDK3 (cyclin dependent kinase 3)
- CCNF (cyclin F)
- ANAPC2 (anaphase promoting complex subunit 2)
- LATS2 (large tumor suppressor kinase 2)
- CCNY (cyclin Y)
- CHEK2 (checkpoint kinase 2)
- ACVR1B (activin A receptor type 1B)
- CCNG1 (cyclin G1)
- CCNE1 (cyclin E1)
- CCND1 (cyclin D1)
- CDKN1B (cyclin dependent kinase inhibitor 1B)
- BIRC5 (baculoviral IAP repeat containing 5)
- FBXO43 (F-box protein 43)
- CCNJ (cyclin J)
- SPAST (spastin)
- RPS6KB1 (ribosomal protein S6 kinase B1)
- BRSK1 (BR serine/threonine kinase 1)
- LOC102156800 (cyclin-I2)
- CDC25A (cell division cycle 25A)
- FBXL7 (F-box and leucine rich repeat protein 7)
- CCND3 (cyclin D3)
- MYC (MYC proto-oncogene, bHLH transcription factor)
- NEK2 (NIMA related kinase 2)
- TRIM71 (tripartite motif containing 71)
- ABCB1 (ATP binding cassette subfamily B member 1)
- CDK1 (cyclin dependent kinase 1)
- TPD52L1 (TPD52 like 1)
- ANAPC1 (anaphase promoting complex subunit 1)
- CCNA1 (cyclin A1)
- A0A8I3NFQ4
- CDC25C (cell division cycle 25C)
- A0A8I3PZN5
- PLK3 (polo like kinase 3)
- CCNB3 (cyclin B3)
- PLK1 (polo like kinase 1)
- USP37 (ubiquitin specific peptidase 37)
- PIM2 (Pim-2 proto-oncogene, serine/threonine kinase)
- CCNP (cyclin P)
- E2F3 (E2F transcription factor 3)
- CCNE2 (cyclin E2)
- SPDYA (speedy/RINGO cell cycle regulator family member A)
- POLE (DNA polymerase epsilon, catalytic subunit)
- CACUL1 (CDK2 associated cullin domain 1)
- CHMP2A (charged multivesicular body protein 2A)
- CDC27 (cell division cycle 27)
- CHMP7 (charged multivesicular body protein 7)
- HINFP (histone H4 transcription factor)
- CCNO (cyclin O)
- CDK4 (cyclin dependent kinase 4)

Identifier: GO:0044772
Parent terms: is a cell cycle phase transition; is a mitotic cell cycle process
Child terms with annotated genes: G1/S transition of mitotic cell cycle (50); G2/M transition of mitotic cell cycle (25); metaphase/anaphase transition of mitotic cell cycle (4); exit from mitosis (4)
